Relations of Homo sapiens TGOLN2 in MSigDB transcription factor motif sets, through Pathway Commons

TGOLN2 has its expression controlled by RXRB.